Organism: Homo sapiens
Source: DisGeNET, all sources
Class: Finding

Score 0.3 or more (8):
- VANGL1 (VANGL planar cell polarity protein 1)
- TBXT (T-box transcription factor T)
- CELSR1 (cadherin EGF LAG seven-pass G-type receptor 1)
- PARD3 (par-3 family cell polarity regulator)
- VANGL2 (VANGL planar cell polarity protein 2)
- FUZ (fuzzy planar cell polarity protein)
- SCRIB (scribble planar cell polarity protein)
- DACT1 (dishevelled binding antagonist of beta catenin 1)

Score 0.1 to 0.3 (3):
- ITGB1 (integrin subunit beta 1)
- MTHFR (methylenetetrahydrofolate reductase)
- DLC1 (DLC1 Rho GTPase activating protein)

Disease: NEURAL TUBE DEFECTS, SUSCEPTIBILITY TO
UMLS: C3891448
